Transcription factor: LIN54 (lin-54 DREAM MuvB core complex component)
Species: Homo sapiens
Database: ChEA3 tissue library, osteoblast
Content: genes co-expressed with the factor in samples of this tissue

Co-expressed genes (300):
FANCM BARD1 BRCA2 ADNP2 CEP120 MMS22L RIF1 NUP50 CCDC15 SENP1 NUP58 ZNF730 USP37 FANCC CBX5 LCORL TOPBP1 ZNF43 CTDSPL2 C4orf46 PDS5B TUBGCP3 USP1 RFC1 PRKDC
GEN1 CPAP ZGRF1 SLC25A40 ATAD5 CEP135 KNTC1 RNF168 PRPF40A SRBD1 ZNF100 ALMS1 DLAT RBM3 CEP128 CCDC18 NEDD1 AGPAT5 POLQ PRPS2 RBM27 PAFAH1B2 MPHOSPH9 RTTN NUP153
FRYL SASS6 SLC36A4 STAG2 ZNF680 SMC3 RP11-381E24.1 RBL1 FIGNL1 ALG10B CEP152 GNAI3 E2F8 CNOT1 TMED8 CHD1 ZNF367 NRIP1 FSD1L CEP295 CASP8AP2 MCM8 BRIP1 TBC1D31 SLF1
ZNF107 EZH2 NUP205 NUP43 DCK SMC2 QNG1 RNF138 C2orf69 BLTP3B MTAP NCAPG2 RMI1 ORC5 ABL2 BRCA1 CTD-2116N17.1 WDHD1 PDE7A NPAT C18orf54 MSH6 CNTLN GAS2L3 NOS3
TUBGCP5 CEP97 HLTF CDC5L TATDN2P2 NUP155 ZNF92 HBS1L STIL KPNB1 MIS18BP1 ARMC1 RBBP9 APPL1 DCP2 ATAD2 KNL1 LRRC40 AHCTF1 UCHL5 BRI3BP LRRC58 FANCB NIN RP11-598P20.3
FAM111B SMAD5 PUS7 IL21R MBNL3 PLK4 XRCC2 NUCKS1 EXO1 RNF2 KIAA0586 ARPP19 SLF2 ANAPC1 KIF14 PHIP ARL5A FBXO45 NEIL3 PBRM1 HAUS3 DCLRE1B TOMM20 CCDC150P1 VMA21
KIF20B SUPT16H KREMEN2 SRSF1 ALG10 CNOT9 PI4K2B POLA1 IPO5P1 LRRCC1 DBF4 SHCBP1 GSTCD INTS2 HAUS2 NAA50 FBXO5 CDCA2 CEP57 TICRR CHML PALB2 UHRF1 NUP133 SP3
ZNF678 G3BP1 NAA15 ZNF85 XPO4 AFG2A TNPO3 DDIAS ZNF486 KDM2B ARHGEF26 RNF34 RBBP8 MKI67 TLK2 SPIN4 CNTRL UTP20 KALRN PRKAR2A POLR1F TRA2B DONSON CENPF MYB
ZNF788P CBFB NCAPG TAF5 MCM4 ZNF180 ZNF876P PIGA USP31 RAPGEF6 PTBP2 CAMSAP1 CCDC88A PRELID2 PPP4R1 ZNF736 IPMK TCF19 ANLN ZNF823 CHD7 LCOR ASPM DTL OBI1
RSBN1L RO60 ZNF813 PPP6R3 SANBR CCNE2 MAPK8 SRFBP1 UBA6 CHEK1 GTF2H3 UBQLN1 FLNC NAA25 ESR2 POLE PPAT RP11-564D11.3 UHMK1 TMEM33 AMD1 GRPEL2 BCLAF1 CIT ERI2
MSH3 CWC22 SGO2 ARHGAP19 Z98941.1 PAXIP1 BAZ1B RP11-301G23.1 PTBP3 KIF11 PEG10 MCM10 CKAP5 MED17 KLHL8 CDC14A TICAM2 CEP55 ZBTB35 LIN7C RSBN1 FOXP1 MAGI3 GNG2 CCSAP
CDYL2 DNA2 FANCA MATR3 EEIG2 CCDC43 KDM1A RP11-82O19.2 REST ZBTB24 TMEM65 CTC-359D24.3 CENPE YOD1 GPD2 BLM SKA1 FEM1C OPA1 IPO5 GPX2 BZW1 LMNB1 EIF4H RAD51D
